abdominal 7 lateral trichoid sensillum lh1
Drosophila melanogaster, FlyBase phenotype annotations (phenotypic class, or the anatomical structure affected)

Any abdominal lateral trichoid sensillum lh1 (FBbt:00002839) that is part of some abdominal segment 7 (FBbt:00000028).

Identifier: FBbt:00002846
Synonyms: abdominal 7 lateral sensillum trichodeum lh1
Parent terms: is a abdominal lateral trichoid sensillum lh1; part of larval abdominal segment 7

Genes whose perturbation gives this phenotype (1):
- Nrg (Neuroglian): Nrg<l10> (heat sensitive) PMID:9058324
